Gene list: GOBP_REGULATION_OF_EPITHELIAL_CELL_DIFFERENTIATION
Species: Mus musculus
Database: MSigDB 2026.2.Mm, GO biological process
Description: regulation of epithelial cell differentiation
Exact source: GO:0030856

Members (179):
Abca12, Acvrl1, Add1, Ajap1, Akap11, Alox8, Apc, Apold1, Ascl1, Atoh1, Atoh8, Bad, Bmp2, Bmp4, Bmp6, Btg1, Cav1, Cd109, Cd24a, Cdh5, Cdkn1b, Cdkn1c, Ceacam1, Cebpb, Cited1,
Cldn5, Commd5, Cops3, Csf1r, Ctnnb1, Cul7, Cyp27b1, Dicer1, Dll1, Dmbt1, Dsg1a, Dsg1b, Dsg1c, Dsg2, Dsp, Dspp, Eppk1, Erbin, Errfi1, Esrp1, Etv2, Etv4, Extl3, Ezh2, F11r,
Fat4, Fgf2, Foxa3, Foxc1, Foxe3, Foxj1, Foxj2, Foxn1, Foxp1, Foxp4, Frzb, Gata3, Gdf2, Gdf3, Gdnf, Grhl1, Hes1, Hes5, Hey1, Hey2, Hoxa7, Id1, Ifng, Ikbkb, Il1a,
Il1b, Ipo7, Jag1, Kdf1, Keap1, Klf7, Krt14, Krt15, Krt36, Krt84, Lef1, Lhx1, Lif, Macroh2a1, Macroh2a2, Maff, Mafg, Med1, Mesp1, Mir7-1, Mmp9, Mrtfa, Msx1, Msx2, Mycl,
Mycn, Ncoa3, Nfe2l1, Nkx6-3, Nodal, Notch1, Notch4, Numa1, Osr1, Ovol2, Ovol3, Pax2, Pax4, Pax6, Pax8, Pkp1, Plcb1, Prkch, Prkx, Prlr, Proc, Prom1, Ptch1, Ptch2, Reg3a,
Reg3g, Rfx3, Rhob, Rock1, Rock2, Rptor, S1pr2, S1pr3, Sall1, Serpine1, Sfn, Sfrp4, Sgpp1, Shoc2, Smo, Sox2, Sox9, Spred1, Spred2, Spred3, Sprr5, Spry1, Spry2, Srsf6, Stat1,
Stat5a, Stat5b, Sult2b1, Tbx3, Tgfb2, Tgfbr1, Tlr9, Tmem100, Tnf, Tnfrsf1a, Trp63, Trp73, Vcl, Vdr, Vegfa, Vezf1, Vhl, Wfdc2, Wnt10b, Wnt9b, Wwtr1, Xdh, Yap1, Zdhhc21, Zeb1,
Zeb2, Zfp36, Zfp36l1, Zfp800
